lower urogenital tract
Mus musculus, Alliance of Genome Resources curated wild-type expression

Identifier: EMAPA:38153
Parent terms: part of genitourinary system
Child terms with annotated genes: pelvic urethra (447); bladder neck (197); lower urogenital tract epithelium (378); lower urogenital tract mesenchyme (311); lower urogenital tract muscle (119); lower urogenital tract of female (282); lower urogenital tract of male (712)
Aspect: anatomical structure
Further genes annotated only to more specific terms: 858

Genes expressed here (6):
- Apobec1 (apolipoprotein B mRNA editing enzyme, catalytic polypeptide 1): (TS22, RNA in situ) PMID:23920106
- Apobec2 (apolipoprotein B mRNA editing enzyme, catalytic polypeptide 2): (TS22, RNA in situ) PMID:23920106
- Apobec3 (apolipoprotein B mRNA editing enzyme, catalytic polypeptide 3): (TS22, RNA in situ) PMID:23920106
- Elavl4 (ELAV like RNA binding protein 4): (TS21, RNA in situ) PMID:20510229
- Gap43 (growth associated protein 43): (TS21, RNA in situ) PMID:20510229
- Srd5a2 (steroid 5 alpha-reductase 2): (TS22, RNA in situ) PMID:23087175
